Organism: Mus musculus
Source: Enrichr library miRTarBase 2017
Set type: experimentally supported targets of a microRNA
Resource: http://mirtarbase.mbc.nctu.edu.tw/

Genes (438):
Aak1, Abhd17b, Abi2, Acaca, Acmsd, Acot2, ACSM2A, Acvr1b, Adam10, Adat3, Adcy1, Adgrl3, Aebp2, Afap1, Agap1, Ahnak, Ak4, Amer2, Ankrd40, Antxr1, Aplp1, Aplp2, Araf, Arhgap23, Arhgdia,
Arpp19, Arpp21, Arrb1, Arsb, Asb1, Ash1l, Aspscr1, Atf7ip, Atl2, Atp1a3, Atp1b2, Atp1b3, Atp2b2, Atp6v1a, Atp8a1, Atxn7l3, Azin1, B4galt1, Bace1, Bag3, Bcl11b, Bcl9, Bfar, Bmpr1b, Borcs8,
Btn1a1, C1ORF27, C7ORF43, C9orf72, Cacna1e, Cacnb4, Cadm1, Camk2d, Camk2n1, Camsap2, Casp9, Cbx5, Ccdc127, Ccdc88a, Ccnt2, Cd164, Cdh13, Cds2, Cemip2, Cep350, Cep43, Cep57, Chd3, Chga, Chl1,
Chrnb2, Clcn4, Clip3, Cnksr2, Cnot8, Cnr1, COMMD3-BMI1, Copg1, Cox6a1, Cplx1, Cplx2, Cpm, Creb1, Crls1, Cry2, Csdc2, Csnk1g1, Csrnp3, Dach1, Dcaf10, Dclk1, Ddah1, Ddx27, Ddx6, Diaph1,
Diras1, Dnajc10, Dnmt3a, Doc2b, Draxin, Dusp18, Dusp26, Eef1d, Efr3b, Eif1ax, Eif4e2, Elmo1, Elmod1, Enc1, Entpd5, Epha5, Epha7, Erbb4, Erc1, Ero1b, Evi2b, Extl3, Fads1, Faim2, Fam131b,
Fam168a, Fam168b, Fam234b, Fam53c, Fat3, Fbxo10, Fbxo3, Fgd6, Fgf1, Fjx1, Fnta, Fos, Foxj2, Fzd6, Gabbr1, Galnt3, Gja1, Gjc1, Gla, Glul, Glyr1, Gmeb1, Gnb1, Gnl1, Golga1,
Golga4, Gpr17, Gramd1b, Gria1, Gria4, Grk2, Gskip, Hadh, Hdac7, Hectd4, Hepacam, Herc3, Hes1, Hnrnpul2, Hp1bp3, Hr, Ids, Ift56, Igf1r, Iglon5, Il17rd, Ildr2, Ints10, Invs, Irs1,
Itsn1, Kcna1, Kcnab3, Kcnc1, Kcnh1, Kctd5, Kdm2a, Kdm7a, Kif16b, Kif1b, Klf4, Klf7, Klhdc10, Klhl18, Kmt2a, Kpna6, Kras, Leng8, Lgr6, Lims1, Lmo2, Lsm12, Magt1, Map1a, Map7d1,
Mapt, Marchf9, Marcksl1, Maz, Mbd2, Mdk, Mecp2, Megf9, Mfap3, Mgat3, Mical3, Miga1, Mlf2, Mllt10, Mllt6, Mlxip, Moap1, Mpzl1, Mterf4, Mtfmt, Mtss2, Mxi1, Myadm, Myo9a, Naa30,
Nav2, Ncdn, Ncoa5, Ncor1, Ncs1, Ndst1, Necab1, Nedd4l, Negr1, Neu1, Nin, Nipal4, Nlgn2, Nol6, Nr1d2, Nrarp, Nrep, Nrsn1, Nsd1, Ntrk2, Nup133, Ogfod1, Olig2, Opcml, Osbpl5,
Padi2, Pafah1b1, Pag1, Parg, Parva, Patl1, Patz1, Pbx1, Pbx3, Pde10a, Pdgfd, Pdpr, Pgm2l1, Pgrmc2, Phactr1, Phf20l1, Phf24, Pim2, Pitpnm3, Pkia, Plagl2, Plp1, Pnkd, Pofut4, Polh,
Polr2l, Ppm1l, Ppp1r9b, Pptc7, Mbp, Prkcz, Proca1, Prrc2c, Ptgfrn, Ptprd, Rab33b, Rab5b, Rab6b, Rasa2, Raver1, Rbbp6, Rbfox2, Rc3h2, Rgs10, Rgs8, Rhoq, Rhou, Rnf24, Rnf44, Rxra,
Samd10, Scamp3, Scamp4, Scamp5, Scara5, Scd1, Scmh1, Scn3a, Scrn1, Scrt1, Sdc3, Sdhd, Secisbp2l, Sema4g, Septin8, Setd5, Setd7, Setdb1, Sez6l, Sfrp1, Sfxn3, Sgpl1, Sh3rf3, Sike1, Sirt1,
Slc12a6, Slc12a9, Slc1a2, Slc20a2, Slc22a23, Slc24a2, Slc38a2, Slc39a12, Slc41a1, Slc43a2, Slc44a2, Slc4a8, Slc6a5, Slc9a6, Smad3, Smarcd1, Smarce1, Smg6, Smg7, Smpdl3a, Snap47, Snap91, Snph, Snx27, Soat1,
Spag9, Spire1, Spred3, Sptbn2, Srpra, Sst, St8sia3, Stard7, Stk11ip, Stk35, Stk40, Stmn2, Stxbp2, Suco, Sv2b, Syap1, Syt1, Syt11, Syt5, Syt6, Tacc1, Tada3, Tafa1, Tanc2, Tenm4,
Terf2ip, Timp3, Tle5, Tmc7, Tmcc1, Tmeff1, Tmem184b, Tmem245, Tmem33, Tmem64, Tmem9, Tmod2, Tmx4, Tnfaip1, Tnks, Tnrc6b, Tpra1, Traf3, Trak2, Trappc13, Trim62, Trip10, Trip12, Trmt9b, Trpm7,
Tspan2, Tspan9, Ttyh3, Twsg1, Ubr2, Unc45b, Upf3a, Usp2, Usp22, Vangl2, Vezt, Vwa1, Wars2, Wasf3, Wipf2, Wnt7b, Xiap, Xkr8, Zbtb43, Zbtb44, Zcchc24, Zdhhc24, Zfand4, Zfp12, Zfp365,
Zfp445, Zfp618, Zfp704, Zfp91, Zfyve1, Zfyve27, ZNF317, ZNF397, ZNF644, ZNF778, Znrf1, Znrf2, Zyg11b

Set: mmu-miR-7b-5p
